GO term: apolipoprotein A-I binding
Species: Mus musculus
Database: Gene Ontology annotations
Description: Binding to apolipoprotein A-I.
Identifier: GO:0034186
Parent terms: is a apolipoprotein binding
Aspect: molecular function
Evidence codes: IEA electronic annotation; ISO sequence orthology

Genes annotated directly: enables, IEA; ISO (5):
Scarb1, Hspd1, Lcat, Trem2, Abca1
